# transcription factor AP-1 complex

Organism: Homo sapiens
Source: miEAA, miRPathDB GO Cellular component mature

microRNAs (6):
- hsa-miR-101-3p
- hsa-miR-139-5p
- hsa-miR-155-5p
- hsa-miR-29c-3p
- hsa-miR-3178
- hsa-miR-663a
